SHTN1 (Homo sapiens): relations recorded in curated interaction databases

SHTN1 interacts with ABCC12 (BioGRID) [PMID 33961781]; ACTB (BioGRID) [PMID 34079125]; ACTC1 (BioGRID) [PMID 30890647]; AHCYL1 (BioGRID) [PMID 22939629]; AHR (BioGRID) [PMID 33961781]; ANKRD49 (BioGRID) [PMID 33961781]; ARHGAP24 (BioGRID) [PMID 36168627]; ARHGAP35 (BioGRID) [PMID 35831314]; ARL6IP5 (IntAct/BioGRID) [PMID 30021884]; BAP1 (BioGRID) [PMID 35446349]; BBOX1 (IntAct/BioGRID) [PMID 25416956]; BBS1 (BioGRID) [PMID 33961781]; BCHE (IntAct/BioGRID) [PMID 28514442, 33961781]; C9orf78 (BioGRID) [PMID 35241646]; CAP1 (BioGRID) [PMID 22863883]; CAPZA1 (BioGRID) [PMID 35831314]; CAPZB (BioGRID) [PMID 35831314]; CAV3 (IntAct/BioGRID) [PMID 28514442, 33961781]; CCNF (BioGRID) [PMID 36114006]; CDC5L (IntAct) [PMID 31413325]; CDH1 (BioGRID) [PMID 25468996]; CFTR (IntAct) [PMID 36012204]; CNDP2 (BioGRID) [PMID 35831314]; COLGALT1 (BioGRID) [PMID 35831314]; CSDE1 (BioGRID) [PMID 35831314].
SHTN1 interacts with DISC1 (IntAct) [PMID 31413325]; DOK4 (BioGRID) [PMID 33961781]; DSCAM (IntAct) [PMID 35914814]; EPHA1 (IntAct) [PMID 31413325]; ESRRG (IntAct/BioGRID) [PMID 25416956, 32296183]; EXOC6B (IntAct/BioGRID) [PMID 32296183]; FABP3 (IntAct/BioGRID) [PMID 25416956, 32296183]; FAM167A (IntAct/BioGRID) [PMID 28514442, 33961781]; FAM24B (BioGRID) [PMID 33961781]; FASN (BioGRID) [PMID 22863883]; FBL (BioGRID) [PMID 35271311]; GBF1 (BioGRID) [PMID 31519766]; GTF2I (BioGRID) [PMID 35831314]; HDAC1 (BioGRID) [PMID 34709266]; HDDC3 (BioGRID) [PMID 33961781]; HNRNPL (BioGRID) [PMID 28611215]; HSP90B1 (BioGRID) [PMID 22863883]; HSPA1A (BioGRID) [PMID 33961781]; HSPA1B (BioGRID) [PMID 33961781]; HSPA5 (BioGRID) [PMID 35831314]; HSPA7 (BioGRID) [PMID 33961781]; IGL (BioGRID) [PMID 25416956]; IKBKG (IntAct/BioGRID) [PMID 20098747]; IMPDH2 (BioGRID) [PMID 35831314]; KCTD12 (BioGRID) [PMID 22863883].
SHTN1 interacts with KDM1A (BioGRID) [PMID 34709266]; LNX1 (BioGRID) [PMID 22087225, 28981589]; LNX2 (BioGRID) [PMID 28981589]; LURAP1L (IntAct/BioGRID) [PMID 26186194, 28514442, 33961781]; MAPK8IP3 (BioGRID) [PMID 33961781]; MAPT (IntAct) [PMID 35063084]; MED4 (IntAct/BioGRID) [PMID 25281560]; MEGF10 (IntAct) [PMID 12421765, 14681467]; MRPL49 (BioGRID) [PMID 33961781]; MST1R (IntAct/BioGRID) [PMID 35384245]; NAA40 (BioGRID) [PMID 33916271]; NDEL1 (IntAct/BioGRID) [PMID 28514442, 33961781]; NEDD4 (BioGRID) [PMID 19953087]; NME7 (IntAct/BioGRID) [PMID 25416956, 32296183]; NRIP1 (IntAct) [PMID 35914814]; NT5DC2 (BioGRID) [PMID 35831314]; NTRK1 (BioGRID) [PMID 25921289]; NUMA1 (BioGRID) [PMID 35831314]; NUMB (BioGRID) [PMID 28981589]; OGFR (BioGRID) [PMID 22863883]; OR4E2 (BioGRID) [PMID 33961781]; OTUB1 (BioGRID) [PMID 35831314]; PCNA (BioGRID) [PMID 35831314]; PCNT (IntAct) [PMID 35914814]; PFN1 (BioGRID) [PMID 34079125].
SHTN1 interacts with PHLPP1 (BioGRID) [PMID 33397691]; PLEKHA4 (BioGRID) [PMID 31091453]; PRAF2 (IntAct/BioGRID) [PMID 30021884]; PRMT2 (IntAct) [PMID 35914814]; PSAT1 (BioGRID) [PMID 22939629]; PSMA5 (BioGRID) [PMID 35831314]; PSMC4 (BioGRID) [PMID 35271311]; PSME1 (BioGRID) [PMID 35831314]; RAB1A (BioGRID) [PMID 35831314]; RAC3 (BioGRID) [PMID 31871319]; RCOR1 (BioGRID) [PMID 34709266]; RNF20 (BioGRID) [PMID 35831314]; RNF41 (BioGRID) [PMID 29560723, 33961781]; RRM1 (BioGRID) [PMID 35831314]; SEC24A (BioGRID) [PMID 22939629]; SFN (IntAct/BioGRID) [PMID 36931259]; SIRT1 (BioGRID) [PMID 22863883]; SMS (BioGRID) [PMID 35831314]; SP2 (BioGRID) [PMID 33961781]; SRSF3 (BioGRID) [PMID 35831314]; TEX30 (BioGRID) [PMID 33961781]; TFCP2 (IntAct/BioGRID) [PMID 25416956]; TIPARP (BioGRID) [PMID 35439318]; TNIK (IntAct) [PMID 31413325]; TNIP1 (IntAct/BioGRID) [PMID 32296183].
SHTN1 interacts with TP53BP2 (BioGRID) [PMID 32296183]; TPM1 (BioGRID) [PMID 22863883]; TPM4 (BioGRID) [PMID 22863883]; TRIM14 (BioGRID) [PMID 29053956]; TRIM67 (BioGRID) [PMID 36215168]; TRMT6 (BioGRID) [PMID 22863883]; TSNAX (BioGRID) [PMID 35831314]; TXN (BioGRID) [PMID 35831314]; UBA2 (BioGRID) [PMID 22939629]; UBXN1 (BioGRID) [PMID 22939629]; UNK (BioGRID) [PMID 22939629]; VPS29 (BioGRID) [PMID 26344197]; WEE2-AS1 (BioGRID) [PMID 36168628]; YWHAB (IntAct/BioGRID) [PMID 35271311, 36931259]; YWHAE (IntAct/BioGRID) [PMID 35271311, 36931259]; YWHAG (IntAct/BioGRID) [PMID 17353931, 36931259]; YWHAH (IntAct/BioGRID) [PMID 36931259]; YWHAQ (IntAct/BioGRID) [PMID 36931259]; YWHAZ (IntAct/BioGRID) [PMID 35271311, 36931259]; ZBTB2 (BioGRID) [PMID 33961781]; ZCCHC17 (IntAct/BioGRID) [PMID 28514442, 32296183, 33961781]; ZRANB1 (BioGRID) [PMID 35944360].